# TOCAINIDE HYDROCHLORIDE

Organism: Homo sapiens
Source: Harmonizome dataset DGIdb Drug Targets 2026
Set type: drug
Association: protein-drug associations by data aggregation and curation
Measurement: association by data aggregation

Genes (10):
- SCN7A (sodium voltage-gated channel alpha subunit 7)
- SCN11A (sodium voltage-gated channel alpha subunit 11)
- SCN3A (sodium voltage-gated channel alpha subunit 3)
- SCN4A (sodium voltage-gated channel alpha subunit 4)
- SCN2A (sodium voltage-gated channel alpha subunit 2)
- SCN8A (sodium voltage-gated channel alpha subunit 8)
- SCN1A (sodium voltage-gated channel alpha subunit 1)
- SCN10A (sodium voltage-gated channel alpha subunit 10)
- SCN9A (sodium voltage-gated channel alpha subunit 9)
- SCN5A (sodium voltage-gated channel alpha subunit 5)

Link: https://dgidb.org/results?searchType=drug&searchTerms=TOCAINIDE HYDROCHLORIDE
